Factor: ZBED4 (zinc finger BED-type containing 4)
Species: Homo sapiens
Database: GTRD 20.06
Method: at least one ChIP-seq meta-cluster of the factor in the promoter, -1000 to +100 bp from the transcription start site

Bound genes (325):
LPIN3, ATG101, CRB3, PSEN1, PARP6, GSPT1, OIP5, NDUFA12, DCAF8, TBC1D15, MDM2, SMDT1, MKLN1-AS, NDUFAF6, STXBP5-AS1, TUFT1, STAM2, MND1, DHDDS, DNAJC19, METTL8, UBE2S, ANKIB1, CAPS2, C1orf159,
CCNH, VMP1, ENSG00000278013, TSACC, UPP1, DIMT1, CD27-AS1, RBM12B-DT, POLR1E, ENSG00000186301, ENSG00000227540, TM2D1, MFAP3, MINDY1, SEC61G, WBP2, RBM14-RBM4, SHISA5, LRFN4, PARS2, PLAUR, HNRNPA1, HEATR5A, Y_RNA, LIPT2-AS1,
UQCRQ, ACAA1, ZNF337-AS1, KXD1, RBBP4, KRT8, S100A16, CYSTM1, PPA1, SNAP23, POLD3, POLD2, SFXN2, PWWP2A, Telomerase-vert, STK11IP, TATDN1, ENSG00000232788, ENSG00000272192, IRF6, ENSG00000234494, EIF4B, GET4, PPP2CA, NUP42,
FAM220A, H2BC11, ZNF687-AS1, VPS50, DGKA, MIRLET7IHG, LTBR, SHROOM3, LSM1, ARPC5L, MAN1B1, GPBP1, ZKSCAN5, RPS17, C2orf15, CRY1, SLC16A13, PI4KB, POLG, CEP104, RMC1, FAM219B, AL365436.2, IPO11, HMGB3P22,
AC051619.7, PIGBOS1, CAAP1, DNAAF19, SNORD84, CALCOCO1, PDE7A, YARS2, BRF1, STXBP1, RAB4B, CIAO3, RAD51, TEX9, ENSG00000248275, COG3, RPLP1, GGPS1, PHF14, ENSG00000259354, ZNF709, RPS27A, ENSG00000269755, TTBK2, BUD31,
BRI3, CENPS-CORT, PCGF1, ENSG00000245552, SH3RF2, RBM6, CHD2, CCDC137, DGCR8, OXLD1, RIMOC1, ENSG00000116957, AAGAB, MMADHC-DT, FAABTP, NUSAP1, ENSG00000270177, OCLN, CGGBP1, ABHD11, LRRC46, VPS26C, NCBP2AS2, GEMIN5, ADAM15,
ZNF687, MLEC, AL118558.3, TCTA, DCP2, LOC105371062, MRPS27, NUP155, NDC1, ELP3, INTS13, KCTD10, MFSD11, USP5, AC138207.4, NCBP2, PNPO, C2CD5, DCAF17, ZNF57, CROCCP2, SNRPA1, TDG, ENSG00000279086, IQCH,
BAG4, SLC11A2, SNRPA1-DT, ENSG00000177738, PSMA5, SOX2-OT, WHR1, AL391069.3, NACA, RPP38, DNAJC14, SRSF2, SEC61G-DT, TSPAN1, CLDN3, C3orf38, HARS2, PLK2, GALE, CC2D1B, AP001412.1, NABP1, TTLL13, EMP1, TAPBPL,
TMEM52, H2AC11, MARS1, RNF135, SPRED2, RPS19BP1, SHB, USP37, PSMC2, ENSG00000272772, ITGB1, C12orf76, FAM187A, FAM114A2, ENSG00000120709, PPIL3, MBD4, IDE, MIR3661, NANP, YPEL5, GDF9, UQCC1, MCM7, FER,
ENSG00000272523, PDAP1, NOP16, ARL3, UTP11, RBM14, NIF3L1, UBE3B, KRIT1, NCOR1, RBM45, RHOA, SESN3, BRD8, MNS1, MORN1, TECPR1, HIGD2A, DHPS, LINC02361, WDR55, DDR1, AP4M1, HEATR5A-DT, IER3,
TRIM52, PIGO-AS1, MFN2, HARS1, NDUFAB1, ZW10, POLG-DT, CDCA3, HOMEZ, TMEM87A, CLHC1, DFFB, CPAP, TSPAN13, CNOT9, TSLIG1, PYURF, SF3B1, CDC25C, ATM, ZNF384, KIF20A, TMEM198B, PIGO, RAB11FIP1,
AL139424.1, KIZ, EFTUD2, SH2D4A, ARID4B, ENSG00000268061, GRK6, ETS2, TMEM139, LIPT2, TRMT61B, RAB27A, ENSG00000235354, SRSF10, MLH3, RPL35, PPP1R18, PTRH2, NGRN, ITGB1-DT, RER1, MKLN1, GLIPR1L2, EIF1, WASF2,
DDX41, GTF2IRD1P1, SPC24, CANX, MRPS16, IFT122, DDX39B, CENPS, GANC, NASP, KPTN, CLK1, DCAF11, NELFA, ENSG00000223813, TSGA10, HERC3, FGFR1OP2, NRL, TERC, DDX39B-AS1, PIGB, DXO, NPAT, CMBL
